Organism: Homo sapiens
Source: ChEA3 tissue library, ovary
Content: genes co-expressed with the factor in samples of this tissue

Co-expressed genes (300):
PMS2P4, ZNF177, RP11-64C12.3, AKR1C7P, PBX2P1, CLDN18, KRT18P51, GCSHP2, ZSWIM5P1, RP11-30P21.2, VN1R76P, URGCP, OR4A41P, RP11-688H10.1, RP11-629B11.4, RP11-395A23.1, OR7E89P, CTD-2014N11.2, TRAV1-1, MKNK2P1, CEACAMP9, VPS54, RP11-91J3.1, DPRXP3, EFCAB14P1,
TRIM60P18, RP11-665E10.5, OR7E159P, MFSD1P1, KRT37, RP11-760D2.13, TMEM196, RPL23AP25, ZPBP2, SPATA31D2P, H2AZP4, OR5B3, CTD-2381F24.1, RP11-365D9.1, MTCO2P11, MTND5P35, ZFRP1, RP11-18M17.1, SCLY, OR7E116P, XPO6P1, RPL32P31, OR4E2, MED15P6, ARHGAP40,
PCDHA14, RAB35, RP11-864G5.1, RPL36AP43, EIF2B1, KLHL10, TOP1MT, SETD5, RP11-297K7.1, MTND1P28, LINC00266-2P, CELF6, RP11-259P15.3, AC004987.9, OSTCP8, SRPK2P1, RP11-428G5.7, AC005077.7, BCAS2P2, SKP1P3, RP11-1082I11.2, CDC27P1, ANKK1, FTH1P22, PTH1R,
POLE, UBE2V1P6, TPM3P1, PIGUP1, KCNK4, RPS26P6, TMEM207, ANKDD1B, NPM1P9, SEPTIN14P19, DNAJC8P1, DDX43P1, RP11-69L16.6, AC005517.3, OR6V1, ZNF10, RPS26P8, CCNJP2, FAM76B, OR7M1P, RP11-503N18.5, MEX3B, SLC39A7, CDK11A, RP11-582E3.4,
SPANXN1, RP13-15M17.1, NLRX1, MAN2A2, RP11-83J16.1, BP-2171C21.6, WFDC11, CFAP91, CTC-512J14.5, ZNF75BP, SUMO2P4, PCDHGB1, ZNF592, MCM3AP, FAM3A, ZNF90P1, PRPF6, RPL7AP26, IKZF4, CTD-2158P22.1, CCDC102A, RP11-73B8.2, RP11-421N8.1, GOLGA2P5, OLA1P1,
DPH3P1, AP000349.1, AP000349.2, AC012513.4, FUNDC2P2, CHCHD3P1, AC105342.1, MROH1, AC009963.5, RP11-52B19.1, RPS3AP15, MTND5P6, SENP6, OR6K1P, RP11-20O24.4, RP11-57C19.6, TMX2-CTNND1, RPS17P5, TERF2, RP1-313L4.4, AC090602.2, CTA-331F8.1, AC009302.2, CHKA, NDUFB4P3,
RP11-204K16.1, FABP2, NDUFB4P2, RP11-302B13.1, RARG, BRD7P5, KRT8P31, IL17RE, RP11-432M8.12, LGALS12, RP11-369K16.1, OR14J1, STOX1, RPS4XP9, HAND1, AC015849.14, CASTOR3P, ASCL3, PTGES3P2, ZNF831, RP11-23F23.3, TRAV8-3, CDH6, FAM86LP, AE000660.4,
HNRNPA1P49, IPO7P1, IGKV2D-24, MTX1LP, RP11-299L17.1, GARIN6, MTATP6P2, SPRED2, TRA2B, RP11-321E2.6, RP11-690I21.1, CLASRP, SYP, PAF1, RP13-401N8.3, RP11-382B18.3, ZNF841, EP400, CALM2P2, TIMM8AP1, OR4K7P, CD33, RPL29P22, SH2D4A, ZNF112,
RPN1, ITM2BP1, NDUFB4P12, AC125238.2, AC005740.3, NPM1P31, NELFE, APBB2, RPSAP61, LINC02694, RPL10AP1, RP11-576N17.3, DNM1P28, RP11-60C6.8, ATPAF1, FEZF1, SCB-64M4.1, RP11-483K5.2, RP11-216N21.2, MAP1LC3P, KRT8P19, RP11-350E12.5, TSHZ1, GTF2IRD2P1, STRN4,
GAPDHP53, RP11-81A1.3, CTD-2331H12.8, ZNF200, ENO3, FYCO1, CH507-42P11.1, AC017081.2, RP11-615J4.4, DCTN2, SHANK1, RP11-7D5.2, EVPLL, FBXW4P1, RP11-113C12.4, MDC1, NACAP8, TTC24, AC083862.6, DDX23, RP11-146E13.5, AC019070.1, ZNF224, CH17-124M20.1, SLC9A8,
ZNF653, RP11-748L13.2, COX11P1, ABRAXAS2, MON2, RPS24P13, SPATS2, RP11-449H3.3, NCAPD3, CNOT12, USP29, EPB41L3, RAF1, RP11-322A17.1, GS1-542M4.3, FAR1P1, HNRNPA1P23, BRAP, DDX11L2, KCTD2, FMR1, P2RY10, FTH1P21, GAPDHP71, PRR30,
AC108479.2, NPM1P51, CTB-179I1.2, CYP2F1, MAGEA13P, ZNF217, ENSAP2, RP13-726E6.2, CDC37P1, RP11-553D4.2, OLIG2, RP3-445O10.1, RCC2P3, OMP, ZNF280A, MAP1A, ITPR3, POMC, RP4-666O22.3, XYLB, AC079834.1, CPSF4, SLC7A5P2, GOLGA5P1, PLD4

Transcription factor: ZNF740 (zinc finger protein 740)
